Organism: Homo sapiens
Source: miEAA, NPInter mature

microRNAs (2):
hsa-miR-494-3p, hsa-miR-28-3p

microRNA set: NONHSAG004317
